GO term: oxoglutarate dehydrogenase complex
Species: Danio rerio
Database: Gene Ontology annotations
Description: A multi-enzyme complex that catalyzes the oxidative decarboxylation of alpha-ketoglutarate (also known as 2-oxoglutarate) to form succinyl-CoA. The complex comprises multiple copies of three enzymes referred to as E1, E2 and E3: oxoglutarate dehydrogenase (lipoamide) (E1), dihydrolipoamide S-succinyltransferase (E2) and dihydrolipoamide dehydrogenase (E3). Additional proteins may also be present.
Identifier: GO:0045252
Synonyms: alpha-ketoglutarate dehydrogenase complex; dihydrolipoamide S-succinyltransferase complex; KGDHC
Parent terms: is a tricarboxylic acid cycle heteromeric enzyme complex; is a alpha-ketoacid dehydrogenase complex; is a transferase complex
Aspect: cellular component
Evidence codes: IBA biological aspect of ancestor; ISS sequence or structural similarity

Genes annotated directly (5):
- kgd4 (alpha-ketoglutarate dehydrogenase subunit 4): part of, IBA
- abhd11 (abhydrolase domain containing 11): part of, ISS
- ogdhl (oxoglutarate dehydrogenase L): part of, IBA
- kat2a (lysine acetyltransferase 2A): colocalizes with, ISS
- ogdhb (oxoglutarate dehydrogenase b): part of, IBA
